Organism: Homo sapiens
Source: CellMarker 2.0
Tissue: Pancreas
Condition: Malignant Insulinoma

Marker genes (1):
- THY1 (Thy-1 cell surface antigen): reported as CD90; experiment (PMID 27049037)

Cell type: Cancer stem cell, Pancreas, Malignant Insulinoma
Papers: Identification of CD90 as Putative Cancer Stem Cell Marker and Therapeutic Target in Insulinomas. Stem cells and development 2016 (PMID 27049037)
